Organism: Homo sapiens
Source: UniBind robust binding sites (part 5 of 11)
Method: ChIP-seq peaks with a well-placed motif match, within 1000 bases of a transcription start site; from most of the collection's experiments

Genes with a site, most supported first, continued:
ZNF775, FABP5P3, CNPY1, TDRP, TDH-AS1, C8orf48, PDGFRL, HR, ENTPD4, MIR6876, FZD3, GOLGA7, RPS20, SNORD54, ENSG00000253603, CHCHD7, NKAIN3, ENSG00000285971, ARMC1, VCPIP1, RPL7, ELOC, ZNF704, TMEM67, RAD54B,
NIPAL2, ENSG00000253477, DEPTOR, ENSG00000245330, ENSG00000272502, HAS2-AS1, HAS2, FAM91A1, PTK2, JRK, RHPN1-AS1, RHPN1, MAFA, ZC3H3, AC067930.8, RN7SKP175, SACK1H, IQANK1, MIR4664, ENSG00000254973, NRBP2, SCRT1, PPP1R16A, GPT, ZNF250,
RN7SL592P, PLPP6, JAK2, ERMP1, MAHAC, AL354707.1, MPDZ, IFT74, IFT74-AS1, RIGI, ENSG00000232983, ARHGEF39, SMC5, ENSG00000268364, IDNK, RMI1, NTRK2, GALNT12, LOC124902229, ERP44, INVS, NIPSNAP3A, PTPN3, DNAJC25, DNAJC25-GNG10,
LRRC37A5P, SNX30-DT, ZNF883, ENSG00000291094, DAB2IP, RPL35, MVB12B, DYNC2I2, MIGA2, CRAT, FAM78A, BARHL1, RNU6ATAC, KCNT1, DKFZP434A062, SNORA17A, ENSG00000281808, ENSG00000148362, LRRC26, TPRN, DPH7, ENSG00000169093, PRKX, MID1, CTPS2,
LOC124905258, PRRG1, ENSG00000250349, SRPX, TSPAN7, ENSG00000231566, SYN1, WAS, SUV39H1, ENSG00000288908, KANTR, SMC1A, RIBC1, EFNB1, EDA, NEXMIF, BRWD3, LOC124905202, BTK, TCEAL8, TCEAL9, MORC4, MCTS1, APLN, RAB33A,
INTS6L, INTS6L-AS1, MMGT1, NSDHL, CETN2, ENSG00000063587, DUSP9, GAB3, BRCC3, UBE2J2, MRPL20-AS1, RER1, C1orf174, ENSG00000226944, ENSG00000227634, AL357140.4, TARDBP, FHAD1, CASP9, OTUD3, NBPF3, ENSG00000283234, LUZP1, GRHL3, MTFR1L,
AL020996.1, NR0B2, SYTL1, LOC105376892, PPP1R8, ENSG00000286433, SMPDL3B, AL360012.1, RNU11, GMEB1, AC092265.1, FABP3, ADGRB2, ENSG00000290045, NHSL3, ZSCAN20, AGO3, AL139286.2, ZMPSTE24, ENSG00000259943, CCDC30, SVBP, ARTN, RNF11, LINC02777,
CACHD1, RAVER2, PDE4B, AL513166.1, ADGRL2, RPF1, EPHX4, ENSG00000289483, GFI1, ENSG00000289544, ARHGAP29-AS1, HENMT1, AL160171.1, SORT1, CSF1, LOC105378895, STRIP1, AL390242.1, ATP1A1-AS1, PTGFRN, PHGDH, RNVU1-19, AC253572.2, PEX11B, AC243547.2,
POLR3GL, ANKRD34A, PRKAB2, RNVU1-22, RNVU1-21, MIR5087, H2BC20P, H2BC21, ADAMTSL4, IL6R-AS1, KCNN3, PBXIP1, CRABP2, SDHC, NOS1AP, CENPL, DARS2, SOAT1, TDRD5, ODR4, RGS2, KCNT2, DDX59-AS1, ACTG1P25, ENSG00000291234,
ADIPOR1, SOX13, CR1L, CD46P1, G0S2, NEK2-DT, GPATCH2, SPATA17, MTARC2, SDE2, ENSG00000289341, ACBD3, IBA57-DT, RNA5S17, RHOU, COG2, TRIM67, ENSG00000224436, RN7SL299P, SNORA14B, AKT3, LINC02774, CATSPERE, ENSG00000291045, PRKCQ,
ENSG00000278982, SEC61A2, KIAA1217, ARHGAP21, AL512598.1, ANKRD26, MPP7, ENSG00000282996, FZD8, LINC00839, RASSF4, TMEM72-AS1, AL353801.3, PARGP1, TIMM23, C10orf53, PRKG1, STOX1, ANXA7, ZSWIM8, VCL, TMEM254, ENSG00000230091, MIR346, MARCHF5,
HELLS, CCNJ, RNA5SP324, GOT1, GOT1-DT, ENTPD7, AL133353.1, OLMALINC, HIF1AN, SFXN3, KCNIP2-AS1, C10orf95, ENSG00000166272, ENSG00000289954, ZDHHC6, VTI1A, TCF7L2, GRK5, NKX1-2, FANK1, ADAM12, ZNF511-PRAP1, IFITM3, SIGIRR, ANO9,
RASSF7, LMNTD2, TSSC4, CDKN1C, PHLDA2, TPP1, AC091564.6, ZNF214, NLRP14, AKIP1, SBF2-AS1, CTR9, LOC101928053, RRAS2, PAX6, QSER1, C11orf91, SLC1A2, STX3, ZBTB3, RCOR2, OTUB1, ENSG00000275948, MRPL11, RHOD,
GRK2, CPT1A, SHANK2, ANAPC15, ARHGEF17-AS1, CAPN5, EED, ENSG00000288809, SMCO4, ALG9, PCSK7, RNF214, ENSG00000254854, ENSG00000255045, IGSF9B, AC005865.2, CD9, PTMS, PEX5, AC018653.1, YBX3, SSPN, BMAL2, FLJ13224, ARID2,
DHH-AS1, TUBA1A, LETMD1, CSRNP2, SLC4A8, GALNT6, TMDD1, HOXC8, HOXC4, PDE1B, NABP2, HSD17B6, CTDSP2, MSRB3, KCNMB4, ZFC3H1, PHLDA1, GALNT4, ENSG00000270344, METAP2, ANKS1B, LINC00485, NOPCHAP1, TMEM263-DT, ABTB3,
ANKRD13A, ENSG00000280426, BRAP, ACAD10, RASAL1, RFC5, VSIG10, CABP1-DT, RHOF, LRRC43, CLIP1, SLC15A4, LINC02361, AC138466.1, FGF9, ENSG00000289860, WASF3, UBL3, ENSG00000225039, UBE2L5, AL138708.1, SMAD9, ENOX1, AL162713.1, ENSG00000226519,
SMIM2-AS1, AL138963.4, THSD1, ENSG00000290856, PCDH9, LMO7, CLN5, ENSG00000283208, FBXL3, MYCBP2-AS1, NDFIP2, NDFIP2-AS1, MBNL2, GAS6, GAS6-DT, AJUBA, PSMB5, HOMEZ, DHRS4, MDP1, ENSG00000260669, STXBP6, BAZ1A, SLC25A21, BMP4,
SIX1, SIX4, ARG2, ZFP36L1, MAP3K9-DT, TTLL5, ERG28, AC007375.3, SNW1, TSHR, FLRT2, ENSG00000283627, ENSG00000287663, LOC105370645, LINC02299, ENSG00000259717, COA8, ENSG00000256500, ZFYVE21, XRCC3, AL583722.2, AKT1, AHNAK2, CRIP2, LINC01852,
EIF2AK4, BMF, ANKRD63, CCDC9B, DISP2, ENSG00000289148, IVD, C15orf62, SPG11, B2M, PATL2, COXFA4L3, SQOR, TMOD2, NEDD4, SNX22, PPIB, PCLAF, ENSG00000259316, RBPMS2, TIPIN, SNORD16, SNORD18A, ZWILCH, AAGAB,
IQCH, GLCE, THAP10, LRRC49, AC100835.1, CSK, ISL2, MESD, WHAMM, HOMER2, RAMAC, KIF7, MESP1, U7, RN7SL346P, FURIN, LRRK1, PGAP6, RPL23AP5, ENSG00000279441, JMJD8, CCDC78, TBC1D24, SLX4, NUDT16L1,
SMIM22, AC087190.2, BFAR, AC130456.4, CCP110, ZKSCAN2, ZKSCAN2-DT, ENSG00000281348, TBC1D10B, ENSG00000260678, CTF1, ORAI3, ENSG00000261487, ENSG00000280160, COX6A2, AC026471.5, NOD2, AC018553.2, MT1X, ENSG00000259827, ENSG00000260148, CIAPIN1, COQ9, HSF4, FHOD1,
NUTF2, DUS2, DDX28, ZFP90, CALB2, AC009097.4, FA2H, ZNRF1, AC099524.1, USP10, AC135782.3, PRPF8, AC130343.2, SGSM2, SPNS2, SMTNL2, KIF1C, INCA1, ENSG00000262302, SNORA48, NCOR1, USP22, FLOT2, AC024267.6, NUFIP2,
GOSR1, AC005562.1, ENSG00000248121, ENSG00000290395, ENSG00000290928, C17orf75, RDM1, GGNBP2, SRCIN1, MLLT6, CISD3, ORMDL3, MSL1, IGFBP4, JUP, RAB5C, ENSG00000267261, ENSG00000267658, GHDC, VPS25, MPP2, TMEM101, AC003102.1, GPATCH8, MEIOC,
C1QL1, WNT3, HOXB9, IGF2BP1, AC091133.3, ZNF652, ZNF652-AS1, ENSG00000278963, MRPS23, RNVU1-34, PPM1D, TBX2, AC005746.2, LINC02875, LOC107985020, KCNH6, SMARCD2, LRRC37A3, ENSG00000289587, PSMD12, CDR2L, LLGL2, CDK3, RNF157-AS1, UBE2O,
LOC400622, SLC38A10, SIRT7, DCXR, DCXR-DT, MIR6787, HEXD, OGFOD3, ENSG00000266575, MYL12B, MYL12-AS1, ENSG00000262001, RAB12, PSMG2, NOL4, ZNF397, ENSG00000280365, ENSG00000289868, SOCS6, ZNF516-AS1, ENSG00000266256, AC123786.3, PARD6G-AS1, PARD6G, TMEM259,
ZFR2, EEF2, STAP2, RFX2, ENSG00000284490, GPR108, ANGPTL4, LOC124900430, UBL5, EPOR, ZNF823, MAST1, ENSG00000267519, ADGRL1, AP1M1, AC020911.3, ENSG00000289330, SLC35E1, AC008764.7, SIN3B, B3GNT3, MPV17L2, PDCD5, ENSG00000288942, PROSER3,
ZFP82, ZNF829, ZNF585B, ZNF570, ZNF569, CAPN12, AC011455.1, EID2B, AC011500.3, CCNP, AXL, DMAC2, TMEM145, ZNF575, ZNF428, AC006213.2, ENSG00000267191, MYPOP, PNMA8A, ENSG00000279161, CYTH2, LOC105372430, GARIN5A, EMC10, AC010325.2,
ENSG00000289967, ZNF614, ZNF841, ZNF808, ZNF845, ENSG00000224579, RDH13, SHISA7, ZNF524, FIZ1, ZNF470, ZNF470-DT, ZNF543, ZNF17, ZNF134, ZNF587, ZSCAN18, ENSG00000232098, ZNF584, NTSR2, LINC01376, MIR4757, DTNB, LOC105374378, EHD3,
LTBP1, CYP1B1, RHOQ, FOXN2, LOC105374593, PPP1R21, ENSG00000272663, ERLEC1, CFAP36, LINC02579, ENSG00000226756, SLC1A4, NFU1, EGR4, WDR54, ENSG00000159239, TMSB10, TCF7L1, RNU2-63P, LOC105374852, KCNIP3, ITPRIPL1, ANKRD36B, IL1R1, ACOXL,
FBLN7, PAX8, ENSG00000234997, ERCC3, AC068282.1, MIR4783, LINC02572, ENSG00000286957, LYPD6, AC079790.1, ARL6IP6, PRPF40A, GPD2, GALNT5, CD302, AC009961.4, TANK, ENSG00000224467, HOXD13, IFT70A, SLC40A1, HIBCH, MFSD6, SLC39A10, KCTD18,
ACADL, ENSG00000288819, AC021016.3, CDK5R2, AC114803.1, EPHA4, RNF228, MOGAT1, MRPL44, AC012076.1, AC016999.1, NDUFA10, SNPH, SLC4A11, RASSF2, SNAP25, RIN2, NAA20, NAPB, NINL, FRG1BP, TPX2, ENSG00000289492, PXMP4, EIF2S2,
DYNLRB1, TP53INP2, LOC124904972, MROH8, RPN2, MAFB, ADA, RBPJL, DNTTIP1, WFDC3, RTF2, TAF4, HRH3, AL354836.1, LAMA5-AS1, SLCO4A1-AS1, STMN3, LKAAEAR1, BTG3, MIR155HG, ATP5PF, GABPA, TIAM1, DONSON, ATP5PO,
SIM2, ABCG1, RSPH1, RSPH1-DT, AP001053.1, AATBC, ENSG00000288593, DIP2A, TBX1, GUCD1, SGSM1, TBC1D10A, MORC2-AS1, DEPDC5, FBXO7, Z82244.1, MCM5, MYH9-DT, KCTD17, TRIOBP, MIR658, DMC1, AL031590.1, ST13, XPNPEP3,
RRP7A, POLDIP3, Z93241.1, RNU12, SULT4A1, PARVG, ENSG00000182257, LINC00898, EPIC1, MIR3667HG, MAPK11, PLXNB2, PPARG, LINC01267, RARB, ENSG00000272282, CMTM8, AC097639.1, ZNF501, TMEM158, AC104304.3, SETD2, ENSG00000227398, SEMA3F, MIR6872,
ENSG00000235058, NPRL2, CYB561D2, ENSG00000272104, AC096920.1, STAB1, STIMATE, STIMATE-MUSTN1, PRKCD, AC097358.2, FLNB, LRIG1, TAFA4, LOC105377155, TRMT10C, IFT57, ADPRH, ENSG00000272967, CFAP91, ENSG00000285585, ITGB5, SLC41A3-AS1, CFAP92, NUDT16-DT, CEP70,
XRN1, PLOD2, EIF2A, RARRES1, LOC100287290, SOX2-OT, SOX2, ENSG00000289435, EPHB3, ETV5, LINC02028, ENSG00000225742, PCGF3, DGKQ, SLC26A1, TNIP2, DOK7, ADRA2C, TRMT44, APBB2, SLC30A9, ATP8A1, ENSG00000260519, SLAIN2, SPATA18,
ERVMER34-1, FIP1L1, ENSG00000282278, KIT, NMU, NKX6-1, CDS1, ABCG2, BMPR1B, ENSG00000249599, MANBA, TBCK, AIMP1, ETNPPL, NEUROG2, PRSS12, GUSBP5, ENSG00000288998, ARHGAP10, GUCY1A1, CTSO, SH3RF1, AADAT, HAND2-AS1, SPATA4,
AC099343.4, SLC25A4, SORBS2, LRRC14B, IRX4, ENSG00000279450, RETREG1, BASP1, BASP1-AS1, C5orf22, DROSHA, SKP2, LMBRD2, NIPBL, RICTOR, ENSG00000289196, HCN1, ENSG00000289152, PDE4D-AS1, TRIM23, TRAPPC13, SHLD3, CENPH, ENSG00000280187, MAP1B,
ENSG00000285804, ENSG00000251604, CERT1, POLK, RASGRF2, ENSG00000251450, XRCC4, TMEM167A, COX7C, FAM174A, FAM174A-DT, EFNA5, FER, EPB41L4A-DT, DCP2, MCC, FEM1C, ENSG00000288766, AC011416.3, CHSY3, SLC22A5, MIR3936HG, ENSG00000287054, ZCCHC10, PPP2CA,
MIR3661, ENSG00000270177, ENSG00000272772, XTBD1, AC008406.3, SPOCK1, RBM27, RBM27-POU4F3, DPYSL3, CYFIP2, NIPAL4, ENSG00000285868, UBLCP1, ENSG00000288764, SPDL1, KCNIP1, MIR3912, ENSG00000289170, ERGIC1, TSPAN17, ZNF346, LMAN2, TMED9, ZNF354C, MAPK9,
SERPINB6, ENSG00000288840, SLC22A23, PXDC1, DSP-AS1, ELOVL2, ELOVL2-AS1, ENSG00000234261, ENSG00000229931, H2AC9P, ENSG00000290055, ZNF391, SCAND3, HCG15, TCF19, CCHCR1, SNORD52, GPSM3, PSMB8-AS1, PSMB8, TAP1, AL645941.3, MIR219A1, TAPBP, STK38,
CPNE5, ENSG00000204110, TAF8, AARS2, ENSG00000271857, SDHAF4, ME1, SLC35A1, CNR1, RNGTT, ENSG00000280277, ENSG00000289931, ENSG00000289020, LINC02532, MTRES1, MICAL1, LAMA4, SMPDL3A, EPB41L2, PDE7B-AS1, MTFR2, ENSG00000215878, REPS1, ADGRG6, AL138916.1,
STXBP5, SASH1, ULBP2, ULBP3, EZR-AS1, AL627422.2, MRPL18, AFDN, ENSG00000225981, WIPI2, FBXL18, UMAD1, ENSG00000283549, ICA1, ENSG00000229970, ENSG00000244239, SCIN, LOC107986768, CRPPA, HDAC9, RAPGEF5, KLHL7, ENSG00000230658, TRA2A, LINC02981,
ENSG00000281039, NT5C3A, ELMO1, EPDR1, YAE1-DT, YAE1, INHBA, EGFR, ENSG00000289108, TPST1, KCTD7, ENSG00000284461, CLDN4, GTF2IRD1, SNORA14A, STYXL1, MDH2, ENSG00000273341, GNAI1, AC002456.1, CYP51A1-AS1, PDK4, ENSG00000231170, DLX6, BAIAP2L1,
ARPC1A, ENSG00000284292, LOC105375421, ZKSCAN5, ZNF655, ENSG00000272647, AC073842.1, CASTOR3P, COL26A1, ENSG00000290830, CTB-30L5.1, LAMB1, DOCK4, ZNF277, CAV2, CAV2-DT, ARF5, IRF5, KLHDC10, COPG2, AC234644.2, CNTNAP2, GIMAP2, FASTK, LOC105375610,
TUSC3, XPO7, HRURF, LGI3, KCTD9, CDCA2, INTS9, HMBOX1, ENSG00000289514, RGS20, CA8, TTPA, MCMDC2, ENSG00000287230, EYA1, MIR5708, RIPK2, PARAIL, GEM, VIRMA, VIRMA-DT, KCNS2, OSR2, ANKRD46, ZFPM2,
NUDCD1, ENY2, AARD, EXT1, MAL2, DSCC1, AGO2, MROH5, LOC124902031, ENSG00000289411, LY6E, ENSG00000247317, ENSG00000264668, ENSG00000272172, AC109322.1, MIR6847, CYC1, AL162386.2, BNC2-AS1, CDKN2A, CDKN2B, ELAVL2, TUSC1, B4GALT1, LOC730098,
AL162231.2, ENSG00000261215, STOML2, TMEM8B, HINT2, RECK, RORB, TRPM6, GCNT1, PRUNE2, QNG1, CTSL, NXNL2, LINC02843, HABP4, TMEFF1, RNF20, SMC2, ENSG00000279609, TMEM245, ZNF483, HSDL2, RAB14, GSN, GGTA1,
MAPKAP1, ZBTB43, SH2D3C, ZER1, TOR1B, AL136141.1, AL445645.1, MED22, RPL7A, SURF1, SURF2, RXRA, SEC16A, ARRDC1, ENSG00000283411, GPM6B, PDHA1, CNKSR2, MBTPS2, CASK, FTSJ1, AL591212.1, HSD17B10, ARHGEF9, LOC128031833,
EDA2R, INGX, RTL5, FTX, RPL36A, RPL36A-HNRNPH2, LL0XNC01-250H12.3, ENSG00000231728, SLC25A43, C1GALT1C1, ELF4, GPC3, SMIM10, FHL1, HMGB3, FAM50A, FAM3A, VBP1, AL162741.1, SCNN1D, AL139287.1, AURKAIP1, PANK4, WRAP73, RNF207,
GPR153, ZBTB48, LZIC, NMNAT1, AL357140.2, DISP3, C1orf167, FBLIM1, FBXO42, CROCC, EPHB2, RPL11, IFNLR1, RPS6KA1, GPN2, GPATCH3, MAP3K6, THEMIS2, PTPRU, NKAIN1, EIF3I, MTMR9LP, PSMB2, CLSPN, AGO4,
AGO1, COL8A2, FHL3, BMP8A, PPIE, CITED4, ZSWIM5, ATPAF1, AGBL4, EPS15, TXNDC12, LRP8, ENSG00000225675, SSBP3, USP24, KANK4, ROR1, AK5, AC092807.3, S1PR1, RNPC3, RNPC3-DT, CFAP276, ELAPOR1, GSTM4,
CAPZA1, PPM1J, TAFA3, IGSF3, AL157904.1, CD101-AS1, RNVU1-23, AC242426.2, H2AC20, LOC107985203, ANXA9, CDC42SE1, TDRKH, TDRKH-AS1, C2CD4D, ENSG00000238279, GATAD2B, LOC101928059, AL358472.4, ENSG00000289103, EFNA3, NES, F11R, AL831711.1, AL356441.1,
VAMP4, KIAA0040, LHX9, ENSG00000229989, CSRP1, CSRP1-AS1, LINC01353, GOLT1A, PLEKHA6, PIK3C2B, BLACAT1, CD46, ENSG00000289071, NENF, LOC105372906, ESRRG, LOC105372984, SUSD4, NVL, CDC42BPA, WNT9A, RGS7, LOC124904601, CEP170, ZNF670,
CELF2, PRPF18, FAM171A1, CACNB2, APBB1IP, ZNF25, ZNF25-DT, BICC1, SLC16A9, ZNF365, ENSG00000285837, LOC283045, JMJD1C-AS1, TSPAN15, COL13A1, MACROH2A2, CDH23, AC073389.1, NDST2, ENSG00000272916, LRMDA, AL512662.2, RNLS, ENSG00000289952, FAS,
ACTA2, ARHGAP19, ARHGAP19-SLIT1, ENSG00000289301, INA, ADD3, ADD3-AS1, AL360182.2, VWA2, BAG3, ENSG00000226864, EEF1AKMT2, ENSG00000258539, B4GALNT4, AP006621.4, MUC5B, DUSP8, KRTAP5-AS1, AC051649.1, TRIM3, RIC3, RIC3-DT, LMO1, TRIM66, RPL27A,
NRIP3, NRIP3-DT, AC124276.1, ENSG00000281880, KIAA1549L, LMO2, ALX4, PRDM11, MED19, TMX2, TMX2-CTNND1, MRPL16, TMEM138, CYB561A3, SAXO4, MIR1908, TTC9C, CHRM1, FLRT1, AP000721.2, GPR137, CATSPERZ, LINC02724, MAP4K2, MAJIN,
CAPN1, CAPN1-AS1, DPF2, ENSG00000289259, PCNX3, SSH3, CORO1B, TMEM134, P2RY2, LOC124902709, RELT, WNT11, LOC124902723, PRSS23, PIWIL4-AS1, AMOTL1, ENSG00000245552, FAM76B, BIRC2, ENSG00000288833, GUCY1A2, RDX, SIK2, CEP164, AP000892.1,
MCAM, LOC107984399, MIR100HG, CLMP, FOXRED1, SRPRA, KCNJ5, NFRKB, WNK1, FBXL14, ENSG00000151067, TSPAN9, ENSG00000285238, LPAR5, C12orf57, RNU7-1, U47924.2, FAM86FP, AC092745.5, LRP6, HTR7P1, ARHGDIB, STRAP, DERA, PLEKHA5,
PYROXD1, SOX5, MRPS35, ENSG00000256377, LINC00941, AC010198.1, NELL2, AC121338.1, DDX23, C1QL4, IKZF4, RPS26, AC034102.3, RNF41, PRIM1, LINC03235, ENSG00000228144, RAB3IP-DT, KRR1, AC124784.1, PPFIA2, ALX1, TMTC3, CEP290, DUSP6,
PLXNC1, TMCC3, AC078916.1, GNPTAB, LINC02401, FICD, LINC01498, AC008119.1, FAM222A-AS1, TRAFD1, PTPN11, OAS1, AC084291.1, CIT, POP5, UNC119B, AC084018.2, HIP1R, ENSG00000280120, ENSG00000280354, MMP17, FBRSL1, ZNF605, PSPC1, PARP4,
LNX2, PDX1, KATNAL1, LINC00426, TEX26-AS2, ENSG00000234535, DCLK1, ELF1, KBTBD6, KBTBD6-DT, ENSG00000225727, GTF2F2, RCBTB2, AL157813.1, ENSG00000289900, MLNR, LMO7-AS1, AC001226.1, SOX21, ENSG00000280734, RAB20, AL139384.2, ENSG00000235280, METTL17, ENSG00000259003,
ENSG00000259054, LOC105370705, RNU6-7, AL161665.2, RPL23AP8, LRFN5, CDKN3, SAMD4A, FBXO34, FBXO34-AS1, ARID4A, DACT1, DAAM1, AL049874.3, SPTB, ACTN1-DT, ENSG00000258689, SIPA1L1, RGS6, ACOT2, DNAL1, ZNF410, ENSG00000258569, ALKBH1, SLIRP,
SLIRP-OT1, FLRT2-AS1, NRDE2, LYSET, MOAP1, ENSG00000259066, AL158800.1, MIR345, PPP1R13B, PPP1R13B-DT, LOC124903398, IGHV4-80, NIPA2, GABRB3, MTMR10, OTUD7A, AC078909.1, THBS1, ENSG00000137843, EHD4, TMEM87A, GANC, TMEM62, FRMD5, SCG3,
MYO5A, PYGO1, ENSG00000285805, ENSG00000285253, CGNL1, ENSG00000289948, RNF111, APH1B, IGDCC4, HACD3, UACA, LOXL1-AS1, CPLX3, SNX33, MORF4L1, TM6SF1, AC024270.5, HDGFL3, SH3GL3, MIR9-3, WDR93, PEX11A, ARPIN, ARPIN-AP3S2, SV2B,
RGMA, LYSMD4, ALDH1A3, PIGQ, ENSG00000282907, LMF1-AS1, SOX8, CEROX1, UBE2I, AC120498.9, NME3, SYNGR3, CASKIN1, TEDC2-AS1, PKMYT1, AC108134.2, ZNF174, ZSCAN32, SEPTIN12, SEC14L5, DEXI, NDE1, MARF1, MIR484, ACSM3,
DNAH3, CRYM, METTL9, OTOA, SLC5A11, KATNIP, GTF3C1, SMG1P5, ZNF747-DT, ZNF646, ZNF267, GNAO1-DT, MIR3935, NDRG4, ELMO3, DPEP2, ESRP2, AARS1, ATXN1L, CDYL2, ENSG00000289067, GAN, AC018695.9, AC126696.1, BANP,
CYBA, RNU6-430P, AC099684.3, LOC101927839, METTL16, UBE2G1, TM4SF5, SLC16A11, ELP5, CTDNEP1, ENSG00000181222, SNORD118, MYH10, GAS7, ARHGAP44, ARHGAP44-AS1, AC005703.2, RASD1, DHRS7B, TMEM11, TMEM11-DT, AC068418.1, ENSG00000266673, NOS2, PYY2,
UNC119, EVI2A, ENSG00000278977, RFFL, SLFN13, SLFN12L, AC006449.2, PCGF2, LOC100287808, GSDMA, NKIRAS2, RAMP2, RAMP2-AS1, HDAC5, FZD2, KIF18B, ENSG00000267334, ARHGAP27, ENSG00000262879, AC018521.3, COPZ2, MIR152, HOXB6, ENSG00000249406, DYNLL2,
DYNLL2-DT, ENSG00000285897, ENSG00000290039, CD79B, ENSG00000285947, ENSG00000289957, RPL36AP48, AC007448.3, KCNJ2, SOX9, SOX9-AS1, VCF1, MTNAP1, MRPL58, ERLN, MRPL38, FOXJ1, ENGASE, CHMP6, AC110285.5, CSNK1D, METRNL, AP001178.1, ROCK1, GREB1L,
AC104985.1, SETBP1-DT, ST8SIA5, ST8SIA5-DT, ENSG00000286583, RAB27B, FECH, ATP8B1, ZNF532, MC4R, DSEL, DSEL-AS1, LINC01910, ENSG00000276397, HCN2, ENSG00000267036, RNU6-2, POLR2E, CACTIN, MPND, TNFSF14, MIR6791, ZNF557, MBD3L3, RETN,
AC010336.3, MIR4322, ICAM4, SPC24, CCDC159, ZNF69, AC018761.3, DNASE2, AC020934.2, RFX1, AC022098.4, LOC105372295, NIBAN3, FCHO1, PIK3R2, ENSG00000268173, PDE4C, AC010335.1, RBM42, ZNF420, AC010632.1, AC005625.1, FBXO27, ITPKC, B9D2,
ATP1A3, ENSG00000285505, GSK3A, ENSG00000279539, LYPD5, ZNF222, ENSG00000267022, ENSG00000267144, ZNF112, KLC3, RTN2, TMEM160, MIR3190, AC010519.1, PRRG2, NOSIP, MYH14, NDUFA3, OSCAR, LENG1, RPS9, PPP1R12C, PPP6R1, ZNF865, ZNF667-AS1,
ZNF667, ZFP28, ZFP28-DT, ZNF419, ENSG00000268107, ZNF417, ENSG00000269476, ENSG00000290112, TRAPPC12, AC108488.1, GREB1, MIR3681HG, OSR1, ENSG00000224361, CIMIP2C, EIF2B4, PKDCC, ENSG00000232202, AC093833.1, AC009236.2, NRXN1, MTIF2, CCDC85A, REL, REL-DT,
ENSG00000212978, DEMA1, OTX1, MEIS1, SNRNP27, ENSG00000289615, SPR, EMX1, DGUOK-AS1, HK2-DT, CTNNA2, SLC9A2, LINC01159, MRPS9, MRPS9-AS2, TSLIG2, ENSG00000272994, CCDC93, ENSG00000279227, INSIG2, EN1, TFCP2L1, CLASP1, NIFK-AS1, NCKAP5-AS2,
LRP1B, ZEB2-AS1, ACVR2A, CACNB4, RPRM, ENSG00000214369, GORASP2, AC078883.2, ENSG00000280414, PDE11A, OSBPL6, ENSG00000234595, CAVIN2, MOB4, SATB2-AS1, TYW5, MAIP1, SUMO1, ENSG00000227946, PTH2R, MIR375, WDFY1, ENSG00000286239, ENSG00000235013, ENSG00000277986,
COPS8, COPS8-DT, AC112721.2, RAMP1, AC145625.2, MAB21L4, SNED1, NRSN2, SIRPA, EBF4, AL109976.1, CDS2, ANKEF1, SNAP25-AS1, ACTL10, MANBAL, AL034422.1, ELMO2, AL133520.1, EYA2, ENSG00000224565, SULF2, SNORD12, ENSG00000277967, BCAS4,
CYP24A1, BMP7, LOC112268270, CTSZ, LOC105372705, OGFR, SLC17A9, MIR124-3, PCMTD2, TIAM1-AS1, SYNJ1, PAXBP1-AS1, RUNX1-AS1, DSCR9, ERG, ENSG00000205622, B3GALT5, AP001046.1, AP001062.1, DGCR5, DGCR8, UBE2L3, AP000553.9, MMP11, ENSG00000237601,
ENSG00000289489, TTC28, ZNRF3-AS1, CASTOR1, OSBP2, RNF185, MIR3928, RFPL2, SLC5A4-AS1, RTCB, ENSG00000287236, RAC2, CDC42EP1, KDELR3, RPL3, SNORD43, SHISA8, WNT7B, IRAK2, RFTN1, SATB1, CMTM6, DYNC1LI1, POMGNT2, ENSG00000288718,
MIR5193, SLC38A3, PCBP4, ABHD14A-ACY1, ABHD14A, ENSG00000285685, ALAS1, CACNA1D, CCDC66, ADAMTS9-AS2, CGGBP1, C3orf38, CLDND1, CLDND1-AS1, ADGRG7, PCNP, BOC, SPICE1, ENSG00000285943, SIDT1, ZBTB20, AC026341.1, AC092468.1, ADCY5, NUDT16,
UBA5, ACAD11, TMEM108, AMOTL2, DZIP1L, COPB2, COPB2-DT, CHST2, PLSCR1, B3GALNT1, TERC, Telomerase-vert, GPR160, NCEH1, AC108667.2, MFN1, TTC14, TTC14-DT, AC084211.1, B3GNT5, EIF2B5, ENSG00000272721, AP2M1, ENSG00000289971, LOC124909475,
LRCH3, HTT, LRPAP1, STK32B, AC113615.1, PPP2R2C, ENSG00000289865, RAB28, ENSG00000246095, ARAP2-AS1, LIMCH1, GNPDA2, NIPAL1, CNGA1, FRYL, USP46, USP46-DT, ARL9, CXCL2, ENSG00000289241, AREG, CXCL10, CFAP299, ARHGAP24, SNCA,
SNCA-AS1, TSPAN5, GSTCD, INTS12, SYNPO2, GTF2IP12, ENSG00000291203, ANXA5, CCNA2, BLTP1, NOAZFP, GAB1, DCLK2, DCHS2, PDGFC, GRIA2, LINC02268, FBXO8, CEP44, GPM6A, MTNR1A, ENSG00000272297, TPPP, ENSG00000289088, ZDHHC11B,
LOC124906471, AC116351.2, NKD2, GOLPH3, CPLANE1, CPLANE1-AS1, AC008875.3, TMEM267, AC114956.3, MRPS30-DT, PARP8, ENSG00000289056, ANKRD55, OCLN, TMEM171, ARSB, SSBP2, ADGRV1, MCTP1, AC009126.1, CAMK4, PGGT1B, AC008494.3, LOC105379130, LOX,
SNX24, ZNF608, ALDH7A1, MARCHF3, ENSG00000164616, FAM13B, ENSG00000246323, SAP30L, SAP30L-AS1, ENSG00000253653, EBF1, LINC02202, ENSG00000249738, IL12B, INSYN2B, RANBP17, UBTD2, LINC01484, ARL10, FAF2, ZNF879, CNOT6, TRIM7, ENSG00000233937, EXOC2,
ENSG00000271727, FOXQ1, TUBB2A, NRN1, ENSG00000289863, LOC105374971, RIPOR2, CARMIL1, H4C3, BTN3A3, HCG11, ENSG00000290009, AL021918.3, H2BC15, AL662791.1, GABBR1, HLA-E, DDX39B, DDX39B-AS1, SNORD84, APOM, BAG6, LSM2, PRRT1, HSD17B8,
ZBTB22, PHF1, FANCE, C6orf89, RNF8, ZFAND3-DT, TFEB, TOMM6, TRERF1, PEX39, TTBK1, DRC5, LRRC1-DT, COL19A1, COL12A1, MRAP2, EPHA7, GPR63, CRYBG1, CD24, SCML4, SNX3, ENSG00000286562, ARMC2, ENSG00000286691,
SLC16A10, ENSG00000289198, NT5DC1, LOC124901385, TSPYL4, SERINC1, ENSG00000279114, HINT3, MTCL3, ENSG00000255330, EYA4, TBPL1, AL355881.1, IFNGR1, LATS1, LOC645967, RAET1E, ENSG00000285991, ULBP1, PPP1R14C, CCDC170, AL355297.2, MIR4466, LPAL2, ENSG00000112541,
LINC00574, PSMB1, CHLSN, ELFN1-AS1, AMZ1, ZNF853, GLCCI1, AC007128.2, MEOX2, MACC1, GIRGL, SNX10, CREB5, PLEKHA8, AC005154.3, ENSG00000287249, TBX20, ENSG00000289335, CDK13, ENSG00000259826, POLR2J4, ENSG00000273432, ENSG00000290872, CAMK2B, ADCY1,
SEPTIN7P2, ENSG00000291208, IGFBP1, DDC-AS1, POM121C, ENSG00000242073, SEMA3C, CACNA2D1, CDK14, TRRAP, PMS2P1, ENSG00000272752, ENSG00000290682, NYAP1, AC092849.3, ENSG00000289886, ENSG00000184414, LINC02577, ENSG00000233705, IQUB, PRRT4, MESTIT1, BPGM, DENND11, RNY1,
ZNF746, AC005486.1, ENSG00000290095, AC099552.5, PTPRN2, DYNC2I1, CLN8-AS1, GS1-24F4.2, XKR5, VPS37A, CNOT7, CSGALNACT1, BMP1, LOC105379321, ENSG00000253390, AC107373.3, TEX15, TTI2, RNF122, LETM2, PLAG1, C8orf44-SGK3, LACTB2-AS1, RDH10, AC103952.1,
ZFHX4, ZC2HC1A, ENSG00000286675, PAG1, CHMP4C, RMDN1, RUNX1T1, AC084346.1, POLR2K, ENSG00000281641, CCN3, MTBP, MRPL13, LY6K, MROH6, ENSG00000255050, EXOSC4, ENSG00000290230, FBXL6, CDC37L1, CDC37L1-DT, SNAPC3, AL161628.1, DNAJA1, SUGT1P1,
MYORG, PIGO, PIGO-AS1, GLIPR2, PAX5, TRMT10B, RNU7-124P, IGFBPL1, CEMIP2, RASEF, AL499602.1, LINC02872, AL161729.2, SEC61B, ZNF462, SVEP1, ENSG00000225513, SUSD1, ALAD, ENSG00000227482, ZNF618, TNFSF15, TNC, WDR38, GAPVD1,
ST6GALNAC6, ST6GALNAC6-1, CIZ1, MIR199B, MIR3154, TRUB2, COQ4, PKN3, PHYHD1, LINC01503, ASB6, ENSG00000289933, AIF1L, MED27, SETX, LINC01451, NPDC1, EXD3, NOXA1, CD99P1, MIR6089, LINC03112, TMSB4X, PPEF1, MAP7D2,
CXorf58, APOO, MAOA, JADE3, NDUFB11, RBM10, WDR13, HDAC6, TFE3, GPKOW, SPIN2B, AL022157.1, STARD8, LOC105373244, DLG3, DLG3-AS1, XIST, ENSG00000278039, ENSG00000277922, RPS6KA6, CHM, TMSB15B, RBM41, PGRMC1, SEPTIN6,
SOWAHD, OCRL, HS6ST2, RTL8C, SMIM10L2A, FGF13, MAMLD1, ABCD1, TMEM187, MECP2, SLC10A3, CLIC2, TXLNGY, BCORP1, FAM41C, LINC01342, INTS11, CPTP, LOC124903824, MORN1, PRXL2B, SPSB1, CASZ1, DHRS3, HSPB7,
PLA2G2C, TCEA3, FUCA1, STPG1, ZPLD2P, OPRD1, SNRNP40, ZCCHC17, SERINC2, ENSG00000284543, KPNA6, TMEM234, NCDN, KIAA0319L, TEKT2, LOC100128093, EPHA10, AKIRIN1, HYI, HYI-AS1, POMGNT1, STIL, SHISAL2A, ZYG11B, TTC4,
ENSG00000237352, CYP2J2, LINC01359, ANKRD13C, ANKRD13C-DT, CTH, PTGER3, LPAR3, SH3GLB1, CLCA4-AS1, ARHGAP29, DPYD, RTCA, ENSG00000224616, ENSG00000225938, VAV3, SLC6A17, CHI3L2, ENSG00000261595, LINC01356, ENSG00000224167, PHTF1, NBPF8, RNVU1-6, ENSG00000233396,
AC239799.2, OTUD7B, ARNT, MINDY1, PRUNE1, C1orf56, GABPB2, LYSMD1, ENSG00000163156, RORC, CRTC2, RPS27, MIR4258, AL592295.4, AL592295.5, HSPA6, ENSG00000227907, STYXL2, AL359962.3, RCSD1, AL031733.2, ENSG00000231424, FMO1, TOR1AIP1, AL353708.3,
NMNAT2, SMG7, KIF14, LAD1, AC119427.1, PHLDA3, RNPEP, ELF3, ENSG00000228288, AC098934.4, ETNK2, DSTYK, NUCKS1, KCNH1, ENSG00000234233, ENSG00000237980, SLC30A10, AL513314.1, RN7SKP49, DNAH14, LOC102723834, ENSG00000275406, SPRTN, EXOC8, ENSG00000287450,
KCNK1, ENSG00000289305, SLC35F3, ARID4B, GGPS1, MIR4428, PLD5, ZNF670-ZNF695, SH3BP5L, MIR3124, DIP2C-AS1, DIP2C, RBM17, TAF3, ENSG00000235410, NEBL, ENSG00000231920, MIR1915HG, ENSG00000289874, CUL2, BMS1, UBE2D1, PHYHIPL, AC022387.2, ADAMTS14,
DDIT4, MRPS16, ENSG00000227540, ZCCHC24, DYDC2, DYDC1, ENSG00000226659, GRID1, AL844892.2, LDB3, AL138767.1, PAPSS2, KIF20B, AL157400.3, PLCE1, ABCC2, ENSG00000288844, ADRA2A, PRLHR, PLPP4, ATE1, HTRA1, HMX2, INSYN2A, MGMT,
ENSG00000235010, ENSG00000254536, ENSG00000289568, AC136475.5, IRF7, LSP1, CD81-AS1, FAM86GP, OR51D1, MIR8070, TEAD1, LDHC, MRGPRX8P, WT1, WT1-AS, ENSG00000278822, ENSG00000273677, PRRG4, SYT13, MAPK8IP1, LARGE2, LRP4, YPEL4, ENSG00000288788, AP000640.1,
DAGLA, AP001363.2, BSCL2, POLR2G, PLAAT3, BAD, FAM89B, ENSG00000290026, MAP3K11, SIPA1, FIBP, SART1, BANF1, PELI3, MIR6860, AP001885.3, NUMA1, INPPL1, ENSG00000238048, LRRC32, PRCP, PCF11, SYTL2, DEUP1, VSTM5,
PDGFD, ELMOD1, CADM1, ABCG4, GRIK4, JHY, ESAM, TIRAP, KIRREL3-AS3, SLC6A12-AS1, CLSTN3, AC018653.3, RERG, C2CD5, ENSG00000250166, DNAI7, ETFRF1, RASSF8, IPO8, AC012673.1, PCED1B, ENDOU, SENP1, ASB8, ARF3,
ENSG00000272822, TAMALIN, AC121757.1, GDF11, CDK2, PMEL, AC025162.1, ENSG00000278400, MARCHF9, CYP27B1, GIHCG, C12orf56, AC025262.4, GLIPR1L2, ZDHHC17, METTL25, CCDC59, AC024909.1, LINC02391, USP44, RN7SKP11, RNU4-41P, RPL9P24, C12orf42, APPL2,
AC078874.1, C12orf75, FOXN4, ENSG00000286220, ENSG00000290863, TCTN1, TAOK3, ENSG00000280138, ARL6IP4, ENSG00000256128, AC079949.1, AC079949.2, AC079949.5, RIMBP2, MPHOSPH8, GJA3, LOC105370103, AL391560.2, GSX1, CDX2, ENSG00000237879, FOXO1, EPSTI1, COG3, SUCLA2-AS1

Transcription factor: MAX (MYC associated transcriptional regulator X)
